Organism: Mus musculus
Source: MSigDB 2026.2.Mm, Mammalian Phenotype Ontology

Members (14):
Slc38a3, Aldh7a1, Gch1, Ndufs4, Spr, Oat, Slc6a19, Pah, Pdxp, Pts, Hnf1a, Pcbd1, Atp8a2, Dnajc12

Set: MP_ABNORMAL_PHENYLALANINE_LEVEL
anomaly in the amount of phenylalanine (2-amino-3-phenylpropanoic acid), an aromatic amino acid that is alanine in which one of the methyl hydrogens is substituted by a phenyl group; it is an essential alpha-amino acid and the precursor of tyrosine, the monoamine neurotransmitters dopamine, norepinephrine and epinephrine, and the skin pigment melanin
Exact source: MP:0030696
